Phenotype: muscle cell of abdominal 5 dorsal acute muscle 3
Species: Drosophila melanogaster
Database: FlyBase phenotype annotations (phenotypic class, or the anatomical structure affected)
Description: Any muscle cell (FBbt:00005074) that is part of some abdominal 5 dorsal acute muscle 3 (FBbt:00058632).
Identifier: FBbt:00000822
Synonyms: A5 DA3 cell
Parent terms: is a muscle cell of A1-7 dorsal acute muscle 3; is a abdominal 5 dorsal acute muscle cell; part of abdominal 5 dorsal acute muscle 3

Genes whose perturbation gives this phenotype (6):
- rho (rhomboid): rho<5> PMID:2110920
- spdo (sanpodo): spdo<K433> PMID:10068642
- ab (abrupt): ab<clu2> PMID:7498790; ab<clu3> PMID:7498790; ab<clu-1> PMID:7498790; 2 more
- numb (numb): numb<1> PMID:10068642
- kn (knot): kn<col-2> PMID:10068642; kn<col-3> PMID:10068642; kn<col-1> PMID:10068642; 1 more
- insc (inscuteable): insc<P49> PMID:10068642
